positive regulation of urothelial cell proliferation (GO:0050677)
Homo sapiens, miEAA, GO Annotations indirect mature

microRNAs (26):
hsa-miR-1283, hsa-miR-1305, hsa-miR-186-3p, hsa-miR-1915-5p, hsa-miR-2115-5p, hsa-miR-216b-5p, hsa-miR-335-3p, hsa-miR-335-5p, hsa-miR-3671, hsa-miR-3977, hsa-miR-4421, hsa-miR-4705, hsa-miR-4762-5p, hsa-miR-502-5p, hsa-miR-511-5p, hsa-miR-516a-3p, hsa-miR-516b-3p, hsa-miR-5699-3p, hsa-miR-607, hsa-miR-6748-3p, hsa-miR-6826-5p, hsa-miR-6830-3p, hsa-miR-6841-3p, hsa-miR-7152-5p, hsa-miR-7162-5p,
hsa-miR-7705
